# positive regulation of mitotic cell cycle

Organism: Arabidopsis thaliana
Source: Gene Ontology annotations
Aspect: biological process
Evidence codes: IBA biological aspect of ancestor; IMP mutant phenotype

Any process that activates or increases the rate or extent of progression through the mitotic cell cycle.

Genes annotated directly (2):
- GTE4 (global transcription factor group E4): acts upstream of or within, IMP PMID:20032077
- HPY2 (RING/U-box superfamily protein): involved in, IMP PMID:19682286

Genes annotated directly: involved in, IBA (4):
APD4, APD2, APD1, APD3

Further genes annotated to more specific terms (11):
APC11 APC6 APC7 APC8 AT1G06590 AT2G40430 AT5G26640 COP13 COP8 CSN5A CSN5B

Identifier: GO:0045931
Synonyms: positive regulation of mitotic cell cycle progression; positive regulation of progression through mitotic cell cycle; up regulation of progression through mitotic cell cycle; up-regulation of progression through mitotic cell cycle; upregulation of progression through mitotic cell cycle
Parent terms: is a regulation of mitotic cell cycle; is a positive regulation of cell cycle
Regulates: positively regulates mitotic cell cycle
Child terms with annotated genes: positive regulation of mitotic cell cycle phase transition (11)
